Cell type: Endothelial  (SC), Immune_plus
Species: Homo sapiens
Database: ScType database
Tissue: Immune_plus

Expressed markers (95):
- ACKR2 (atypical chemokine receptor 2)
- ADAM15 (ADAM metallopeptidase domain 15)
- ADCY4 (adenylate cyclase 4)
- ADGRF5 (adhesion G protein-coupled receptor F5)
- ADGRL4 (adhesion G protein-coupled receptor L4)
- AFAP1L1 (actin filament associated protein 1 like 1)
- ANGPT2 (angiopoietin 2)
- APOLD1 (apolipoprotein L domain containing 1)
- APP (amyloid beta precursor protein)
- ARHGAP29 (Rho GTPase activating protein 29)
- CAVIN2 (caveolae associated protein 2)
- CCL14 (C-C motif chemokine ligand 14)
- CD34 (CD34 molecule)
- CD9 (CD9 molecule)
- CDH5 (cadherin 5)
- CLDN5 (claudin 5)
- COL4A1 (collagen type IV alpha 1 chain)
- DIPK2B (divergent protein kinase domain 2B)
- DOCK9 (dedicator of cytokinesis 9)
- DYSF (dysferlin)
- ECE1 (endothelin converting enzyme 1)
- ECSCR (endothelial cell surface expressed chemotaxis and apoptosis regulator)
- EFNA1 (ephrin A1)
- EGFL7 (EGF like domain multiple 7)
- ELK3 (ETS transcription factor ELK3)
- EMCN (endomucin)
- ERG (ETS transcription factor ERG)
- ESAM (endothelial cell adhesion molecule)
- F2RL3 (F2R like thrombin or trypsin receptor 3)
- F8 (coagulation factor VIII)
- FABP4 (fatty acid binding protein 4)
- FLT4 (fms related receptor tyrosine kinase 4)
- FXYD6 (FXYD domain containing ion transport regulator 6)
- GFOD2 (Gfo/Idh/MocA-like oxidoreductase domain containing 2)
- GNG11 (G protein subunit gamma 11)
- GPR146 (G protein-coupled receptor 146)
- HAPLN3 (hyaluronan and proteoglycan link protein 3)
- HERC2P2 (HERC2 pseudogene 2)
- HERC2P9 (HERC2 pseudogene 9)
- HSPG2 (heparan sulfate proteoglycan 2)
- HYAL2 (hyaluronidase 2)
- ID1 (inhibitor of DNA binding 1)
- IL3RA (interleukin 3 receptor subunit alpha)
- ITGB4 (integrin subunit beta 4)
- JUP (junction plakoglobin)
- KDR (kinase insert domain receptor)
- LDB2 (LIM domain binding 2)
- LIMS3 (LIM zinc finger domain containing 3)
- LYVE1 (lymphatic vessel endothelial hyaluronan receptor 1)
- MALL (mal, T cell differentiation protein like)
- MATN2 (matrilin 2)
- MMRN1 (multimerin 1)
- MMRN2 (multimerin 2)
- MYCT1 (MYC target 1)
- NECTIN2 (nectin cell adhesion molecule 2)
- NOS3 (nitric oxide synthase 3)
- NPDC1 (neural proliferation, differentiation and control 1)
- PDE2A (phosphodiesterase 2A)
- PDGFA (platelet derived growth factor subunit A)
- PECAM1 (platelet and endothelial cell adhesion molecule 1)
- PIEZO1 (piezo type mechanosensitive ion channel component 1 (Er blood group))
- PKP4 (plakophilin 4)
- PLA2G4C (phospholipase A2 group IVC)
- PLVAP (plasmalemma vesicle associated protein)
- PODXL (podocalyxin like)
- PPM1F (protein phosphatase, Mg2+/Mn2+ dependent 1F)
- PRCP (prolylcarboxypeptidase)
- PTPRB (protein tyrosine phosphatase receptor type B)
- RAI14 (retinoic acid induced 14)
- RAMP2 (receptor activity modifying protein 2)
- RAMP3 (receptor activity modifying protein 3)
- RASA4 (RAS p21 protein activator 4)
- RBP1 (retinol binding protein 1)
- RGL2 (ral guanine nucleotide dissociation stimulator like 2)
- RGS16 (regulator of G protein signaling 16)
- RHOJ (ras homolog family member J)
- ROBO4 (roundabout guidance receptor 4)
- S1PR1 (sphingosine-1-phosphate receptor 1)
- SEMA3A (semaphorin 3A)
- SLCO2A1 (solute carrier organic anion transporter family member 2A1)
- SMAD1 (SMAD family member 1)
- SYT15 (synaptotagmin 15)
- TEK (TEK receptor tyrosine kinase)
- TFPI (tissue factor pathway inhibitor)
- TGFBR2 (transforming growth factor beta receptor 2)
- TGM2 (transglutaminase 2)
- THBD (thrombomodulin)
- TIE1 (tyrosine kinase with immunoglobulin like and EGF like domains 1)
- TM4SF18 (transmembrane 4 L six family member 18)
- TNFAIP1 (TNF alpha induced protein 1)
- TSPAN15 (tetraspanin 15)
- TSPAN18 (tetraspanin 18)
- TSPAN7 (tetraspanin 7)
- VWF (von Willebrand factor)
- ZNF521 (zinc finger protein 521)
